SOHLH2 (spermatogenesis and oogenesis specific basic helix-loop-helix 2)
Homo sapiens, ChEA3 tissue library, lymphatic

Content: genes co-expressed with the factor in samples of this tissue

Co-expressed genes (300):
AC112229.1, ITPKA, CFAP144P1, MTND4P20, MAFK, NAT2, PIERCE1, TSNAXIP1, RP11-704M14.2, TCN1, FASN, RP11-290P14.2, COL4A5, ARL14, GARIN1A, IRX3, AC013268.3, RHBDF1, FST, UCN, PRR22, SOX21, HSF4, WFIKKN1, SLC6A3,
IGFALS, HHATL, CALML6, RAB40C, RP11-5A19.5, DRC4, CLDN9, HSD17B3, ANO8, SLC26A9, KCNJ16, INHA, RASD1, TNFRSF12A, TIGD7, ANKRD24, DIP2C-AS1, ANKRD53, CYP2C9, CAPN14, AC018641.7, MATCAP1, AKR7L, POU5F1, ONECUT3,
KCNS3, KYAT1, MYRF, ZNF703, CYP2AB1P, MATN4, CSNK1E, MPP3, UGT1A10, MT1X, IDUA, LRRC26, LRRC39, FOXQ1, MUC5AC, TFF1, KCNG2, NOXA1, GRB14, ANO7L1, CYTH2, INSL4, DVL1, CYP2C8, ODR4,
CCNO, SPEF1, PRSS50, CBARP, QTRT1, CTD-2108O9.4, NFATC4, TMEM184A, INF2, CTD-2331H12.5, AC018638.1, CREB3L1, FAM90A25P, PYGB, NPIPA7, ANKRD13C-DT, PKD1P6, EME2, AKR7A3, FTH1P19, NPIPA1, ENTPD6, DRC8, ATP1B1, S100P,
ZNF598, ZDHHC11, HSD11B1L, NOL3, SLC25A18, CYCSP10, PRDX6, CTC-575D19.1, ACSS3, GTPBP3, TMEM52, DPM3, CYP2C58P, KRT7, TM4SF4, TCIM, MICALL2, IER5L, NKX2-8, CRACR2B, TLCD1, RP11-1223D19.6, TBC1D3K, POLR2MP1, CACNA1H,
F10, CRYBB2, SCX, AC145212.1, RPS6KL1, CEP170B, RP11-758I14.3, NSMF, CA9, SPOUT1, FAM53A, PIGQ, GHRHR, STK36, AC145212.2, GPT2, ERLN, GS1-304P7.1, NRBP2, MTHFSD, ADAMTS13, RP11-677M14.5, KIFC3, FBXL21P, AC138969.4,
ICAM5, ERRFI1, RP11-278L15.6, NUDT12, PAIP1, RP11-22B23.1, EIF4HP2, FOXJ1, OPN3, NME4, SLC45A1, IFT43, ENOSF1, STX10, NANOGNBP3, DNAAF1, EPS8L3, RFNG, TPPP, RP11-456N14.6, HHIPL2, NOSTRIN, TACC2, RGS2, CKB,
GPAT4, GSTT2B, PCDHGC3, AC009237.11, NECAB3, CDH17, OAT, SLC12A7, KNDC1, PCSK4, RPL39P36, PJVK, SREBF1, PLAC8L1, TPSG1, GDF9, BDKRB1, KIFC2, LAD1, PCDHGB1, CHTF18, CATSPERQ, ALDH18A1, OSCP1, ABHD8,
ZGLP1, MTMR9LP, BCS1L, DKK1, WDR90, GNPTG, TGIF1, CTD-2012J19.2, KB-226F1.4, ANKS3, DYNC2I2, CYP2C19, BDH2, CTD-3030D20.1, RP11-400G3.5, MT1P1, SLC17A9, ZNF300P1, JPT2, BCL2L2-PABPN1, SRSF6, FSTL3, SLC7A2, BSG, RP11-562I5.2,
SIN3B, RAB11FIP3, UBALD1, ATF4, SNORC, SMG5, RP11-154P18.2, RNF151, ZC3H12A, AASS, UBQLN4, PFKM, ECI1, PCBP4, ACTMAP, PRRT1, AC007881.4, DIP2C, NPY6RP, CAPN15, RP11-359P18.7, EXTL2, VARS1, EGFL8, RHBDL1,
SHC2, TAAR3P, NPAS2, IL17RC, ARSL, CTU2, GORASP1, TPRN, RP11-643G16.3, PODXL2, FCHO1, FAAH, DAP, CRELD1, PRLH, SLC39A13, SH3BP4, SLC6A8, MT1E, AC087350.1, RTL8A, RP11-242D8.3, PRELID2P1, TOM1L2, PYCR1,
NHSL3, TRPM4, MYL5, TRAF4, RP11-49C9.2, RPS26P49, GTF2IP23, SLC25A23, ZNF579, PFKP, PPP1R26, CPO, MZF1, MLPH, RP13-685P2.7, ANKRD13B, DECR2, CCNL2, CRLS1, RP11-173M1.5, HSBP1L1, SLC19A2, EN2, USP43, RP11-242D8.2
